KLHL23 (Homo sapiens): relations recorded in curated interaction databases

KLHL23 interacts with ACOT8 (IntAct/BioGRID) [PMID 26186194, 28514442, 33961781]; AMDHD1 (IntAct/BioGRID) [PMID 26186194, 28514442, 33961781]; ANXA1 (IntAct/BioGRID) [PMID 21900206]; ANXA7 (IntAct/BioGRID) [PMID 21900206]; BCL7A (IntAct/BioGRID) [PMID 28514442, 33961781]; BNIP3L (IntAct/BioGRID) [PMID 21900206]; BSPRY (IntAct/BioGRID) [PMID 28514442]; CCN2 (IntAct/BioGRID) [PMID 28514442, 33961781]; CD226 (BioGRID) [PMID 33961781]; CDKN1A (IntAct/BioGRID) [PMID 21900206]; COPS5 (IntAct/BioGRID) [PMID 21145461]; COPS6 (IntAct) [PMID 21145461]; CUL3 (IntAct/BioGRID) [PMID 21145461, 28514442, 30190310, 33130828, 33961781, 34591642 and 2 more]; DCUN1D1 (IntAct/BioGRID) [PMID 21145461]; FBXL17 (IntAct) [PMID 30190310]; HNRNPK (IntAct/BioGRID) [PMID 28514442, 33961781]; HNRNPL (BioGRID) [PMID 28611215]; HSP90AA1 (BioGRID) [PMID 22939624]; HSP90AB1 (IntAct) [PMID 22939624]; LMO2 (IntAct/BioGRID) [PMID 28514442]; NUDCD3 (IntAct/BioGRID) [PMID 25036637, 33961781]; OSBPL5 (IntAct/BioGRID) [PMID 28514442, 33961781]; PES1 (IntAct/BioGRID) [PMID 28514442, 33961781]; PLS3 (IntAct/BioGRID) [PMID 28514442, 33961781]; RGS3 (IntAct/BioGRID) [PMID 28514442, 33961781].
KLHL23 interacts with SAXO5 (IntAct/BioGRID) [PMID 28514442]; SSC5D (BioGRID) [PMID 33961781]; STAU1 (BioGRID) [PMID 30948266]; TCP10L (IntAct/BioGRID) [PMID 28514442]; TK1 (IntAct/BioGRID) [PMID 21900206]; TRIM25 (BioGRID) [PMID 29117863]; USP22 (IntAct/BioGRID) [PMID 19615732]; VHL (IntAct) [PMID 32814053]; ZBTB3 (BioGRID) [PMID 33961781]; ZFP36L1 (BioGRID) [PMID 33961781].
KLHL23 is in a complex with CUL3 (IntAct) [PMID 14681455, 24959344, 29249570, 34169920, 35580799]; RBX1 (IntAct) [PMID 14681455, 24959344, 29249570, 34169920, 35580799].